abnormality of the palmar creases
Homo sapiens, Harmonizome dataset HPO Gene-Disease Associations

An abnormality of the creases of the skin of palm of hand. (Human Phenotype Ontology, HP_0010490)

Link: http://compbio.charite.de/hpoweb/showterm?id=HP:0010490
Set type: phenotype
Association: gene-phenotype associations by mapping disease genes to disease phenotypes
Measurement: association by data aggregation

Genes (102):
- ABCD3 (ATP binding cassette subfamily D member 3)
- AIP (AHR interacting HSP90 co-chaperone)
- AMACR (alpha-methylacyl-CoA racemase)
- ANKRD11 (ankyrin repeat domain 11)
- ARID1A (AT-rich interaction domain 1A)
- ARID1B (AT-rich interaction domain 1B)
- ASXL1 (ASXL transcriptional regulator 1)
- ATP6V0A2 (ATPase H+ transporting V0 subunit a2)
- ATR (ATR checkpoint kinase)
- B3GLCT (beta 3-glucosyltransferase)
- B4GALT7 (beta-1,4-galactosyltransferase 7)
- BMP4 (bone morphogenetic protein 4)
- BRAF (B-Raf proto-oncogene, serine/threonine kinase)
- CCBE1 (collagen and calcium binding EGF domains 1)
- CD96 (CD96 molecule)
- CHD7 (chromodomain helicase DNA binding protein 7)
- CHST3 (carbohydrate sulfotransferase 3)
- CREBBP (CREB binding lysine acetyltransferase)
- DDX11 (DEAD/H-box helicase 11)
- DIS3L2 (DIS3 like 3'-5' exoribonuclease 2)
- DOCK6 (dedicator of cytokinesis 6)
- DOK7 (docking protein 7)
- DPAGT1 (dolichyl-phosphate N-acetylglucosaminephosphotransferase 1)
- EHMT1 (euchromatic histone lysine methyltransferase 1)
- ESCO2 (establishment of sister chromatid cohesion N-acetyltransferase 2)
- EXT1 (exostosin glycosyltransferase 1)
- FGD1 (FYVE, RhoGEF and PH domain containing 1)
- FGF9 (fibroblast growth factor 9)
- FGFR2 (fibroblast growth factor receptor 2)
- FGFR3 (fibroblast growth factor receptor 3)
- FIG4 (FIG4 phosphoinositide 5-phosphatase)
- FNBP4 (formin binding protein 4)
- G6PC3 (glucose-6-phosphatase catalytic subunit 3)
- GATA1 (GATA binding protein 1)
- GDF5 (growth differentiation factor 5)
- HDAC4 (histone deacetylase 4)
- HDAC8 (histone deacetylase 8)
- HRAS (HRas proto-oncogene, GTPase)
- IFT122 (intraflagellar transport 122)
- KAT6B (lysine acetyltransferase 6B)
- KRAS (KRas proto-oncogene, GTPase)
- LIFR (LIF receptor subunit alpha)
- MAP2K1 (mitogen-activated protein kinase kinase 1)
- MAP2K2 (mitogen-activated protein kinase kinase 2)
- MED12 (mediator complex subunit 12)
- MYH3 (myosin heavy chain 3)
- NBAS (NBAS subunit of NRZ tethering complex)
- NECTIN1 (nectin cell adhesion molecule 1)
- NIPBL (NIPBL cohesin loading factor)
- NOG (noggin)
- OFD1 (OFD1 centriole and centriolar satellite protein)
- PEPD (peptidase D)
- PEX1 (peroxisomal biogenesis factor 1)
- PEX10 (peroxisomal biogenesis factor 10)
- PEX11B (peroxisomal biogenesis factor 11 beta)
- PEX12 (peroxisomal biogenesis factor 12)
- PEX13 (peroxisomal biogenesis factor 13)
- PEX14 (peroxisomal biogenesis factor 14)
- PEX16 (peroxisomal biogenesis factor 16)
- PEX19 (peroxisomal biogenesis factor 19)
- PEX2 (peroxisomal biogenesis factor 2)
- PEX26 (peroxisomal biogenesis factor 26)
- PEX3 (peroxisomal biogenesis factor 3)
- PEX5 (peroxisomal biogenesis factor 5)
- PEX6 (peroxisomal biogenesis factor 6)
- PIEZO2 (piezo type mechanosensitive ion channel component 2)
- PLOD3 (procollagen-lysine,2-oxoglutarate 5-dioxygenase 3)
- RAD21 (RAD21 cohesin complex component)
- RAPSN (receptor associated protein of the synapse)
- RBM10 (RNA binding motif protein 10)
- RIN2 (Ras and Rab interactor 2)
- RNU4ATAC (RNA, U4atac small nuclear)
- ROR2 (ROR family WNT receptor 2)
- RPS6KA3 (ribosomal protein S6 kinase A3)
- SEMA3E (semaphorin 3E)
- SETBP1 (SET binding protein 1)
- SIX6 (SIX homeobox 6)
- SLC16A2 (solute carrier family 16 member 2)
- SLC39A13 (solute carrier family 39 member 13)
- SMARCA4 (SWI/SNF related BAF chromatin remodeling complex subunit ATPase 4)
- SMARCB1 (SWI/SNF related BAF chromatin remodeling complex subunit B1)
- SMARCE1 (SWI/SNF related BAF chromatin remodeling complex subunit E1)
- SMC1A (structural maintenance of chromosomes 1A)
- SMC3 (structural maintenance of chromosomes 3)
- SMOC1 (SPARC related modular calcium binding 1)
- SOX11 (SRY-box transcription factor 11)
- SPECC1L (sperm antigen with calponin homology and coiled-coil domains 1 like)
- TBX2 (T-box transcription factor 2)
- TBX4 (T-box transcription factor 4)
- TCF12 (transcription factor 12)
- TCF4 (transcription factor 4)
- TFAP2A (transcription factor AP-2 alpha)
- TNNI2 (troponin I2, fast skeletal type)
- TNNT3 (troponin T3, fast skeletal type)
- TPM2 (tropomyosin 2)
- TRPS1 (transcriptional repressor GATA binding 1)
- TWIST1 (twist family bHLH transcription factor 1)
- UBA1 (ubiquitin like modifier activating enzyme 1)
- UBR1 (ubiquitin protein ligase E3 component n-recognin 1)
- VPS13B (vacuolar protein sorting 13 homolog B)
- WNT7A (Wnt family member 7A)
- XYLT1 (xylosyltransferase 1)
